Relations of Saccharomyces cerevisiae SEC62 in curated interaction databases, through Pathway Commons

SEC62 interacts with ALG9 (IntAct/BioGRID) [PMID 18719252]; EPT1 (IntAct/BioGRID) [PMID 18719252]; LAG1 (IntAct/BioGRID) [PMID 18719252]; SEC63 (IntAct/BioGRID) [PMID 2000150, 9019409, 9252322, 10436009, 11071912, 11251072 and 7 more]; SLF1 (BioGRID) [PMID 22271760].
SEC62 is in a complex with SEC63 (IntAct) [PMID 14681455].